Relations of Homo sapiens H2BC21 in curated interaction databases, through Pathway Commons

H2BC21 interacts with ACTL6A (BioGRID) [PMID 35271311]; ACTN2 (IntAct/BioGRID) [PMID 30021884]; ACTR6 (BioGRID) [PMID 35271311]; ADARB1 (BioGRID) [PMID 32433965]; ADHFE1 (IntAct/BioGRID) [PMID 30021884]; ADNP (BioGRID) [PMID 35271311]; AHCTF1 (BioGRID) [PMID 35271311]; AHNAK (IntAct/BioGRID) [PMID 30021884]; AHSA1 (IntAct/BioGRID) [PMID 30021884]; AIRE (BioGRID) [PMID 18292755]; AKAP11 (IntAct/BioGRID) [PMID 30021884]; AKT1 (BioGRID/HPRD) [PMID 9973250, 17510053, 36736316]; AKT2 (BioGRID) [PMID 36736316]; ALPP (HPRD) [PMID 17000644]; ANAPC1 (BioGRID) [PMID 35271311]; ANAPC10 (BioGRID) [PMID 35271311]; ANAPC4 (BioGRID) [PMID 35271311]; ANAPC5 (BioGRID) [PMID 35271311]; ANAPC7 (BioGRID) [PMID 35271311]; ANP32A (BioGRID) [PMID 15136563]; ANP32E (BioGRID) [PMID 35271311]; AP2B1 (BioGRID) [PMID 35271311]; AP2M1 (IntAct/BioGRID) [PMID 32296183]; APOBEC3C (BioGRID) [PMID 35271311]; APTX (BioGRID) [PMID 35271311].
H2BC21 interacts with ARHGAP24 (BioGRID) [PMID 36168627]; ARHGAP30 (IntAct/BioGRID) [PMID 30021884]; ARID1A (BioGRID) [PMID 35271311]; ARID1B (BioGRID) [PMID 20086098]; ARID2 (BioGRID) [PMID 35271311]; ARID4A (BioGRID) [PMID 35271311]; ARID4B (BioGRID) [PMID 35271311]; ARID5A (IntAct/BioGRID) [PMID 30021884]; ASH2L (BioGRID) [PMID 35271311]; ASXL2 (BioGRID) [PMID 35271311]; ATAD1 (IntAct/BioGRID) [PMID 30021884]; ATAD2 (BioGRID) [PMID 35271311]; ATAD5 (BioGRID) [PMID 35271311]; ATF1 (BioGRID) [PMID 25192599]; ATF2 (HPRD) [PMID 10821277]; ATG3 (BioGRID) [PMID 35271311]; ATP11B (IntAct/BioGRID) [PMID 30021884]; ATP2B3 (IntAct/BioGRID) [PMID 30021884]; ATRX (BioGRID) [PMID 23329831, 35271311]; ATXN7L1 (IntAct/BioGRID) [PMID 30021884]; ATXN7L3 (BioGRID) [PMID 21746879]; AURKB (BioGRID) [PMID 17914355]; B3GALT5 (HPRD) [PMID 17000644]; BAHCC1 (IntAct/BioGRID) [PMID 30021884]; BANF1 (BioGRID) [PMID 35271311].
H2BC21 interacts with BARD1 (BioGRID) [PMID 29180510, 35271311]; BAZ1A (BioGRID) [PMID 35271311]; BAZ1B (BioGRID) [PMID 35271311]; BCL7A (BioGRID) [PMID 35271311]; BCLAF1 (BioGRID) [PMID 35271311]; BCOR (BioGRID) [PMID 35271311]; BCORL1 (BioGRID) [PMID 35271311]; BEND3 (HPRD) [PMID 17000644]; BICD2 (IntAct/BioGRID) [PMID 30021884]; BLM (BioGRID) [PMID 35271311]; BMI1 (BioGRID) [PMID 35271311]; BPIFB2 (IntAct/BioGRID) [PMID 30021884]; BPTF (BioGRID) [PMID 35271311]; BRCA1 (BioGRID) [PMID 27764250, 29180510, 35271311]; BRD1 (BioGRID) [PMID 35271311]; BRD2 (BioGRID) [PMID 14731392, 35271311]; BRD4 (BioGRID) [PMID 35271311]; BRD7 (BioGRID/HPRD) [PMID 12489984, 35271311]; BRIX1 (IntAct/BioGRID) [PMID 30021884]; BRPF1 (BioGRID) [PMID 35271311]; BRPF3 (BioGRID) [PMID 35271311]; BTBD8 (IntAct/BioGRID) [PMID 30021884]; BTF3 (BioGRID) [PMID 33644029]; BTRC (BioGRID) [PMID 36199071]; C2CD2L (IntAct/BioGRID) [PMID 30021884].
H2BC21 interacts with C2CD3 (IntAct/BioGRID) [PMID 30021884]; C4BPB (IntAct/BioGRID) [PMID 30021884]; C8orf33 (IntAct/BioGRID) [PMID 30021884]; CACNA1E (IntAct/BioGRID) [PMID 30021884]; CAND1 (IntAct/BioGRID) [PMID 21145461]; CASQ2 (IntAct/BioGRID) [PMID 30021884]; CBL (BioGRID) [PMID 36470425]; CBX1 (BioGRID) [PMID 35271311]; CBX2 (BioGRID) [PMID 35271311]; CBX3 (BioGRID) [PMID 35271311]; CBX4 (BioGRID) [PMID 35271311]; CBX5 (BioGRID) [PMID 35271311]; CBX6 (BioGRID) [PMID 21282530]; CBX8 (BioGRID) [PMID 35271311]; CC2D1B (IntAct/BioGRID) [PMID 30021884]; CCDC71 (BioGRID) [PMID 35271311]; CCDC86 (BioGRID) [PMID 35271311]; CCNF (BioGRID) [PMID 33729478]; CDC16 (BioGRID) [PMID 35271311]; CDC27 (BioGRID) [PMID 35271311]; CDC73 (BioGRID) [PMID 27462432]; CDCA5 (BioGRID) [PMID 35271311]; CDCA7L (BioGRID) [PMID 35271311]; CDCA8 (BioGRID) [PMID 35271311]; CDK14 (BioGRID) [PMID 35271311].
H2BC21 interacts with CDK2 (BioGRID) [PMID 21319273]; CDK2AP1 (BioGRID) [PMID 35271311]; CDK9 (BioGRID) [PMID 24837678]; CDYL (BioGRID) [PMID 35271311]; CENPA (BioGRID) [PMID 15009096]; CENPF (BioGRID) [PMID 35271311]; CEP78 (IntAct/BioGRID) [PMID 30021884]; CFAP263 (IntAct/BioGRID) [PMID 30021884]; CFAP46 (IntAct/BioGRID) [PMID 30021884]; CFDP1 (BioGRID) [PMID 35271311]; CGAS (BioGRID) [PMID 27764250]; CHAF1A (BioGRID) [PMID 35271311]; CHAMP1 (BioGRID) [PMID 35271311]; CHD1L (BioGRID) [PMID 23926104, 35271311]; CHD4 (BioGRID) [PMID 35271311]; CHD7 (BioGRID) [PMID 35271311]; CHD8 (BioGRID/HPRD) [PMID 17000644, 35271311]; CHRAC1 (BioGRID) [PMID 35271311]; CKAP2 (BioGRID) [PMID 35271311]; CKAP4 (BioGRID) [PMID 35271311]; CLCN3 (IntAct/BioGRID) [PMID 30021884]; COPS5 (IntAct/BioGRID) [PMID 21145461]; CREBBP (BioGRID) [PMID 21739721]; CROCCP2 (IntAct/BioGRID) [PMID 30021884]; CRY1 (IntAct) [PMID 23133559].
H2BC21 interacts with CRYBG1 (IntAct/BioGRID) [PMID 30021884]; CTBP1 (BioGRID) [PMID 35271311]; CTBP2 (BioGRID) [PMID 35271311]; CTDSPL2 (BioGRID) [PMID 35271311]; CTR9 (BioGRID) [PMID 35271311]; CUL1 (IntAct/BioGRID) [PMID 21145461]; CUL2 (IntAct/BioGRID) [PMID 21145461]; CUL3 (IntAct/BioGRID) [PMID 21145461]; CUL4A (BioGRID) [PMID 35271311, 36688959]; CUL4B (IntAct/BioGRID) [PMID 21145461]; CUL5 (IntAct/BioGRID) [PMID 21145461]; CUL7 (BioGRID) [PMID 24711643, 29507117]; DAXX (BioGRID) [PMID 25416818]; DBF4B (IntAct/BioGRID) [PMID 30021884]; DCTN2 (BioGRID) [PMID 35271311]; DDB1 (BioGRID) [PMID 29507117, 35271311]; DDB2 (BioGRID) [PMID 35271311]; DDX52 (IntAct/BioGRID) [PMID 30021884]; DDX60L (IntAct/BioGRID) [PMID 30021884]; DEK (BioGRID) [PMID 16696975]; DHX15 (IntAct/BioGRID) [PMID 30021884]; DHX30 (HPRD) [PMID 17000644]; DIDO1 (BioGRID) [PMID 35271311]; DNAAF2 (IntAct/BioGRID) [PMID 30021884]; DNAH2 (IntAct/BioGRID) [PMID 30021884].
H2BC21 interacts with DNAH5 (IntAct/BioGRID) [PMID 30021884]; DNAJC13 (IntAct/BioGRID) [PMID 30021884]; DNAJC21 (BioGRID) [PMID 35271311]; DNASE1L3 (IntAct/BioGRID) [PMID 30021884]; DNMT3L (BioGRID) [PMID 17687327]; DNTTIP1 (BioGRID) [PMID 35271311]; DNTTIP2 (BioGRID/HPRD) [PMID 12786946, 35271311]; DPF2 (BioGRID) [PMID 35271311]; DPY30 (BioGRID) [PMID 35271311]; DRAP1 (IntAct/BioGRID) [PMID 30021884]; DSG1 (IntAct/BioGRID) [PMID 30021884]; DYNC1H1 (BioGRID) [PMID 35271311]; DYRK2 (HPRD) [PMID 9748265]; DZIP3 (BioGRID) [PMID 18206970]; E2F1 (BIND) [PMID 12808131]; EDN1 (IntAct) [PMID 30021884]; EED (BioGRID) [PMID 35271311]; EHMT1 (BioGRID) [PMID 35271311]; EHMT2 (BioGRID) [PMID 35271311]; EME1 (IntAct/BioGRID) [PMID 30021884]; ENTPD5 (IntAct/BioGRID) [PMID 30021884]; EP300 (BioGRID) [PMID 15136563, 15308690, 15664194, 16096645]; EP400 (BioGRID) [PMID 35271311]; EPB41L3 (BioGRID) [PMID 35271311]; EPC2 (BioGRID) [PMID 35271311].
H2BC21 interacts with EPRS1 (IntAct/BioGRID) [PMID 30021884]; ERH (BioGRID) [PMID 35271311]; ERVK13-1 (IntAct/BioGRID) [PMID 30021884]; ESCO1 (BioGRID) [PMID 35271311]; ESR1 (IntAct/BioGRID) [PMID 31527615]; EXO1 (BioGRID) [PMID 35271311]; EZH2 (BioGRID) [PMID 35271311]; FAM91A1 (BioGRID) [PMID 35271311]; FBXO25 (BioGRID) [PMID 20473970]; FBXO28 (BioGRID) [PMID 35271311]; FBXW7 (BioGRID) [PMID 33658012]; FEN1 (BioGRID) [PMID 35271311]; FER (IntAct/BioGRID) [PMID 30021884]; FMNL2 (IntAct/BioGRID) [PMID 30021884]; FNBP4 (IntAct/BioGRID) [PMID 30021884]; FOLR1 (BioGRID) [PMID 34185411]; FSCN1 (IntAct/BioGRID) [PMID 30021884]; FUS (BioGRID) [PMID 25192599]; FYB1 (IntAct/BioGRID) [PMID 30021884]; GABARAP (IntAct) [PMID 20562859]; GABARAPL1 (IntAct) [PMID 20562859]; GABARAPL2 (IntAct) [PMID 20562859]; GADD45A (HPRD) [PMID 10022855]; GATAD1 (BioGRID) [PMID 35271311]; GATAD2A (BioGRID) [PMID 16415179, 35271311].
H2BC21 interacts with GATAD2B (BioGRID) [PMID 16415179, 35271311]; GLYR1 (BioGRID) [PMID 35271311]; GNB2 (BioGRID) [PMID 23326349]; GOLGA6L2 (IntAct/BioGRID) [PMID 30021884]; GPR50 (IntAct/BioGRID) [PMID 30021884]; GTF3C5 (BioGRID) [PMID 35271311]; GTPBP10 (IntAct/BioGRID) [PMID 30021884]; GZMA (BioGRID) [PMID 11060286]; H1-0 (IntAct/BioGRID) [PMID 30021884, 35271311]; H1-1 (IntAct/BioGRID/HPRD) [PMID 11266453, 30021884]; H1-10 (BioGRID) [PMID 35271311]; H1-2 (IntAct/BioGRID) [PMID 30021884, 35271311]; H1-3 (BioGRID) [PMID 35271311]; H1-4 (IntAct/BioGRID) [PMID 30021884, 35271311]; H1-5 (IntAct/BioGRID/HPRD) [PMID 11266453, 30021884]; H1-6 (IntAct/BioGRID) [PMID 30021884]; H2AB1 (HPRD) [PMID 11266453]; H2AB2 (HPRD) [PMID 11266453]; H2AB3 (HPRD) [PMID 11266453]; H2AC14 (IntAct/BioGRID) [PMID 30021884, 35271311]; H2AC18 (BioGRID) [PMID 27764250]; H2AC19 (BioGRID) [PMID 27764250]; H2AC20 (BioGRID/HPRD) [PMID 12786946, 24526689, 35271311]; H2AC21 (BioGRID) [PMID 35271311]; H2AC4 (IntAct/BioGRID) [PMID 30021884].
H2BC21 interacts with H2AC6 (BioGRID) [PMID 35271311]; H2AC7 (BioGRID) [PMID 35271311]; H2AC8 (IntAct/BioGRID) [PMID 30021884]; H2AJ (BioGRID) [PMID 35271311]; H2AX (IntAct/BioGRID) [PMID 16522924, 20224553, 28242625, 30021884]; H2AZ1 (IntAct/BioGRID) [PMID 30021884, 35271311]; H2BC1 (IntAct/BioGRID) [PMID 30021884]; H2BC13 (BioGRID) [PMID 35271311]; H2BC14 (IntAct/BioGRID) [PMID 30021884]; H2BC18 (IntAct/BioGRID) [PMID 30021884]; H2BC26 (BioGRID) [PMID 35271311]; H3-3A (BioGRID) [PMID 17403666, 34786730]; H3-3B (BioGRID) [PMID 17403666, 34786730]; H3-4 (IntAct/BioGRID/HPRD) [PMID 11266453, 12786946, 30021884]; H3-7 (BioGRID) [PMID 30021884]; H3C1 (BioGRID) [PMID 26527279, 34786730]; H3C10 (BioGRID) [PMID 26527279, 34786730]; H3C11 (BioGRID) [PMID 26527279, 34786730]; H3C12 (BioGRID) [PMID 26527279, 34786730]; H3C13 (IntAct/BioGRID) [PMID 30021884, 35271311]; H3C14 (IntAct/BioGRID) [PMID 30021884, 35271311]; H3C15 (IntAct/BioGRID) [PMID 30021884, 35271311]; H3C2 (BioGRID) [PMID 26527279, 34786730]; H3C3 (BioGRID) [PMID 26527279, 34786730]; H3C4 (BioGRID) [PMID 26527279, 34786730].
H2BC21 interacts with H3C6 (BioGRID) [PMID 26527279, 34786730]; H3C7 (BioGRID) [PMID 26527279, 34786730]; H3C8 (BioGRID) [PMID 26527279, 34786730]; H4C1 (IntAct/BioGRID) [PMID 14578449, 30021884, 35271311]; H4C11 (IntAct/BioGRID) [PMID 14578449, 30021884, 35271311]; H4C12 (IntAct/BioGRID) [PMID 14578449, 30021884, 35271311]; H4C13 (IntAct/BioGRID) [PMID 14578449, 30021884, 35271311]; H4C14 (IntAct/BioGRID) [PMID 14578449, 30021884, 35271311]; H4C15 (IntAct/BioGRID) [PMID 14578449, 30021884, 35271311]; H4C16 (IntAct/BioGRID) [PMID 14578449, 30021884, 35271311]; H4C2 (IntAct/BioGRID) [PMID 14578449, 30021884, 35271311]; H4C3 (IntAct/BioGRID) [PMID 14578449, 30021884, 35271311]; H4C4 (IntAct/BioGRID) [PMID 14578449, 30021884, 35271311]; H4C5 (IntAct/BioGRID) [PMID 14578449, 30021884, 35271311]; H4C6 (IntAct/BioGRID) [PMID 14578449, 30021884, 35271311]; H4C8 (IntAct/BioGRID) [PMID 14578449, 30021884, 35271311]; H4C9 (IntAct/BioGRID) [PMID 14578449, 30021884, 35271311]; HCFC1 (BioGRID) [PMID 35271311]; HCFC2 (BioGRID) [PMID 35271311]; HDAC1 (BioGRID) [PMID 35271311]; HDAC2 (BioGRID) [PMID 12626569, 35271311]; HDGF (BioGRID) [PMID 21907836]; HEATR9 (IntAct/BioGRID) [PMID 30021884]; HEXIM1 (BioGRID) [PMID 29845934]; HIPK2 (BioGRID) [PMID 22658722].
H2BC21 interacts with HIRA (HPRD) [PMID 9710638]; HIRIP3 (HPRD) [PMID 9710638]; HLTF (BioGRID) [PMID 35271311]; HMG20A (BioGRID) [PMID 35271311]; HMGA1 (IntAct/BioGRID) [PMID 30021884, 35271311]; HMGN2 (IntAct/BioGRID) [PMID 30021884]; HMGXB4 (BioGRID) [PMID 35271311]; HNRNPK (IntAct) [PMID 30021884]; HNRNPU (IntAct/BioGRID) [PMID 30021884]; HP1BP3 (BioGRID) [PMID 35271311]; HPF1 (BioGRID) [PMID 27067600]; HSF1 (BioGRID) [PMID 36339263]; HSPA7 (IntAct/BioGRID) [PMID 30021884]; HSPD1 (BioGRID/HPRD) [PMID 9724719]; HUWE1 (BioGRID) [PMID 25147182]; IFI16 (BioGRID) [PMID 27764250]; IFT74 (IntAct/BioGRID) [PMID 30021884]; IGSF3 (IntAct/BioGRID) [PMID 30021884]; IL1RAPL2 (IntAct/BioGRID) [PMID 30021884]; IL33 (BioGRID) [PMID 18688256]; IL7R (BioGRID) [PMID 23151878]; ILF3 (BioGRID) [PMID 22751105]; INCENP (IntAct/BioGRID) [PMID 30021884, 35271311]; ING4 (BioGRID) [PMID 35271311]; ING5 (BioGRID) [PMID 35271311].
H2BC21 interacts with INIP (BioGRID) [PMID 35271311]; INTS11 (BioGRID) [PMID 35271311]; INTS3 (BioGRID) [PMID 35271311]; INTS6 (BioGRID) [PMID 35271311]; INTS6L (BioGRID) [PMID 35271311]; INTS9 (BioGRID) [PMID 35271311]; IPO9 (BioGRID) [PMID 35271311]; IRF2 (IntAct) [PMID 30833792]; IWS1 (BioGRID) [PMID 35271311]; IYD (IntAct/BioGRID) [PMID 30021884]; JADE1 (BioGRID) [PMID 35271311]; JADE3 (BioGRID) [PMID 35271311]; JMJD1C (BioGRID) [PMID 35271311]; JPH2 (IntAct/BioGRID) [PMID 30021884]; KAT14 (BioGRID) [PMID 35271311]; KAT2A (BioGRID) [PMID 8684459, 16096645]; KAT2B (BioGRID) [PMID 8684459]; KAT6A (BioGRID) [PMID 35271311]; KAT6B (BioGRID) [PMID 35271311]; KAT7 (BioGRID) [PMID 35271311]; KAT8 (BioGRID) [PMID 35271311]; KBTBD4 (BioGRID) [PMID 33417871]; KDM1A (BioGRID) [PMID 35271311]; KDM1B (BioGRID) [PMID 35271311]; KDM2A (BioGRID) [PMID 35271311].
H2BC21 interacts with KDM4D (IntAct/BioGRID) [PMID 30021884]; KDM5B (BioGRID) [PMID 35271311]; KDM6B (BioGRID) [PMID 35271311]; KIAA1549L (IntAct/BioGRID) [PMID 30021884]; KIF18B (BioGRID) [PMID 35271311]; KIF20A (BioGRID) [PMID 35271311]; KIF22 (BioGRID) [PMID 35271311]; KIF23 (BioGRID) [PMID 35271311]; KIF4A (BioGRID) [PMID 35271311]; KLHL7 (IntAct/BioGRID) [PMID 30021884]; KMT2A (BioGRID) [PMID 35271311]; KMT2B (BioGRID) [PMID 35271311]; KPNA1 (HPRD) [PMID 11824786]; L3MBTL3 (BioGRID) [PMID 35271311]; LALBA (HPRD) [PMID 12888554]; LAMB1 (BioGRID) [PMID 35271311]; LARP7 (BioGRID) [PMID 29845934]; LATS2 (BioGRID) [PMID 21041410]; LCOR (BioGRID) [PMID 35271311]; LENG8 (IntAct/BioGRID) [PMID 30021884]; LEO1 (BioGRID) [PMID 35271311]; LGALS9 (BioGRID) [PMID 31995728]; LIG3 (BioGRID) [PMID 35271311]; LMNA (IntAct/BioGRID) [PMID 30021884]; LMNB1 (BioGRID) [PMID 35271311].
H2BC21 interacts with LMNTD1 (IntAct/BioGRID) [PMID 30021884]; LONP1 (BioGRID) [PMID 35271311]; LOX (BioGRID) [PMID 12686141]; LRIF1 (BioGRID) [PMID 35271311]; LRP2BP (IntAct/BioGRID) [PMID 30021884]; LRRFIP2 (IntAct/BioGRID) [PMID 30021884]; LRWD1 (BioGRID) [PMID 35271311]; LYG2 (IntAct/BioGRID) [PMID 30021884]; MACROH2A1 (BioGRID) [PMID 25306110, 28242625, 35271311]; MACROH2A2 (BioGRID) [PMID 35271311]; MAGEA8 (IntAct/BioGRID) [PMID 30021884]; MAGEB6 (IntAct/BioGRID) [PMID 30021884]; MAGIX (IntAct/BioGRID) [PMID 30021884]; MAP1B (BioGRID) [PMID 35777956]; MAP1LC3A (IntAct) [PMID 20562859]; MAP3K9 (IntAct/BioGRID) [PMID 30021884]; MAP4K1 (IntAct/BioGRID) [PMID 30021884]; MAP4K4 (IntAct/BioGRID) [PMID 20936779]; MAPRE1 (BioGRID) [PMID 35271311]; MAPT (IntAct) [PMID 35063084]; MARS1 (BioGRID) [PMID 35271311]; MAU2 (BioGRID) [PMID 35271311]; MAX (BIND) [PMID 12808131]; MBD3 (BioGRID) [PMID 35271311]; MBIP (BioGRID) [PMID 35271311].
H2BC21 interacts with MCM2 (BioGRID) [PMID 25963833, 35271311]; MCM3 (BioGRID) [PMID 35271311]; MCM4 (BioGRID) [PMID 35271311]; MCM5 (BioGRID) [PMID 25963833, 35271311]; MCM6 (BioGRID) [PMID 35271311]; MCM7 (BioGRID) [PMID 35271311]; MDC1 (BioGRID) [PMID 35271311]; MDM2 (BioGRID) [PMID 15546622]; MEAF6 (BioGRID) [PMID 35271311]; MECP2 (BioGRID) [PMID 21278419, 35271311]; MED10 (BioGRID) [PMID 35271311]; MED25 (BioGRID) [PMID 35271311]; MED27 (BioGRID) [PMID 35271311]; MED9 (BioGRID) [PMID 35271311]; MELK (IntAct/BioGRID) [PMID 30021884]; MEN1 (BioGRID) [PMID 35271311]; MEPCE (BioGRID) [PMID 29845934]; MESD (IntAct/BioGRID) [PMID 30021884]; MICA (IntAct/BioGRID) [PMID 30021884]; MICAL1 (IntAct/BioGRID) [PMID 30021884]; MIDEAS (BioGRID) [PMID 35271311]; MKI67 (BioGRID) [PMID 35271311]; MLLT1 (BioGRID) [PMID 25921070]; MLLT10 (BioGRID) [PMID 35271311]; MMS22L (BioGRID) [PMID 35271311].
H2BC21 interacts with MNAT1 (BioGRID) [PMID 35271311]; MORF4L1 (BioGRID) [PMID 17573780, 20332121]; MORF4L2 (BioGRID) [PMID 17573780, 20332121]; MPHOSPH8 (BioGRID) [PMID 35271311]; MRE11 (BioGRID) [PMID 35271311]; MRGBP (BioGRID) [PMID 17573780]; MRPL32 (BioGRID) [PMID 35271311]; MRPL48 (BioGRID) [PMID 35271311]; MRTFB (IntAct/BioGRID) [PMID 30021884]; MSH2 (BioGRID) [PMID 35271311]; MSH6 (BioGRID) [PMID 35271311]; MSL1 (BioGRID) [PMID 24837678, 35271311]; MSL2 (BioGRID) [PMID 21726816, 24837678, 35271311]; MSL3 (BioGRID) [PMID 35271311]; MTA1 (BioGRID) [PMID 35271311]; MTA2 (BioGRID) [PMID 35271311]; MTBP (BioGRID) [PMID 35271311]; MTF2 (BioGRID) [PMID 35271311]; MTNAP1 (BioGRID) [PMID 35271311]; MVP (IntAct/BioGRID) [PMID 30021884]; MYC (BIND/BioGRID) [PMID 12808131, 35013218]; NAA16 (IntAct/BioGRID) [PMID 30021884]; NAA40 (BioGRID) [PMID 35271311]; NABP2 (BioGRID) [PMID 35271311]; NAP1L1 (BioGRID) [PMID 35271311].
H2BC21 interacts with NAP1L4 (BioGRID/HPRD) [PMID 9325046, 35271311]; NBN (BioGRID) [PMID 35271311]; NCBP2 (IntAct) [PMID 32960270]; NCL (BioGRID) [PMID 16601700]; NEB (IntAct/BioGRID) [PMID 30021884]; NEDD8 (IntAct) [PMID 18274552]; NEDD8-MDP1 (BioGRID) [PMID 35271311]; NEIL3 (BioGRID) [PMID 35031058]; NIPBL (BioGRID) [PMID 35271311]; NMNAT1 (BioGRID) [PMID 35271311]; NOC2L (BioGRID) [PMID 35271311]; NOP2 (IntAct/BioGRID) [PMID 30021884]; NOS1AP (IntAct/BioGRID) [PMID 30021884]; NPM1 (IntAct/BioGRID) [PMID 16107701, 26496610]; NSD1 (IntAct/BioGRID) [PMID 30021884, 35271311]; NSD2 (BioGRID) [PMID 35271311]; NSD3 (BioGRID) [PMID 35271311]; NTHL1 (BioGRID) [PMID 35271311]; NUCKS1 (BioGRID) [PMID 35271311]; NUMA1 (BioGRID) [PMID 35271311]; NUP107 (BioGRID) [PMID 35271311]; NUP133 (BioGRID) [PMID 35271311]; NUP37 (BioGRID) [PMID 35271311]; NUP50 (IntAct/BioGRID) [PMID 30021884]; OBSCN (IntAct/BioGRID) [PMID 30021884].
H2BC21 interacts with OBSL1 (BioGRID) [PMID 24711643]; OIP5 (BioGRID) [PMID 35271311]; ORC1 (BioGRID) [PMID 31160578, 35271311]; ORC2 (BioGRID) [PMID 35271311]; ORC4 (BioGRID) [PMID 35271311]; OSBPL6 (IntAct/BioGRID) [PMID 30021884]; OSBPL8 (IntAct) [PMID 30021884]; OTOF (IntAct/BioGRID) [PMID 30021884]; P3H1 (IntAct/BioGRID) [PMID 30021884]; PAF1 (BioGRID) [PMID 35271311]; PALB2 (BioGRID) [PMID 22193777]; PARP1 (BioGRID) [PMID 35271311]; PARP10 (BioGRID) [PMID 15674325]; PARP2 (BioGRID) [PMID 35271311]; PARP3 (IntAct/BioGRID) [PMID 17353931]; PARP9 (BioGRID) [PMID 28525742]; PBRM1 (BioGRID) [PMID 20368734, 35271311]; PCGF1 (BioGRID) [PMID 35271311]; PCGF2 (BioGRID) [PMID 35271311]; PCNA (BioGRID) [PMID 35271311]; PDCD4 (IntAct/BioGRID) [PMID 30021884]; PELP1 (BioGRID) [PMID 15456770]; PHC1 (BioGRID) [PMID 35271311]; PHC2 (BioGRID) [PMID 35271311]; PHF10 (BioGRID) [PMID 35271311].
H2BC21 interacts with PHF12 (BioGRID) [PMID 35271311]; PHF14 (BioGRID) [PMID 35271311]; PHF2 (IntAct/BioGRID) [PMID 30021884, 35271311]; PHF3 (BioGRID) [PMID 35271311]; PHF8 (IntAct/BioGRID) [PMID 26496610, 35271311]; PHIP (BioGRID) [PMID 29089422, 35271311]; PINK1 (BioGRID) [PMID 31300519]; PKMYT1 (BioGRID) [PMID 35271311]; PNKP (BioGRID) [PMID 35271311]; PNN (BioGRID) [PMID 35271311]; POGZ (BioGRID) [PMID 35271311]; POLB (BioGRID) [PMID 35271311]; POLE3 (BioGRID) [PMID 35271311]; POLL (IntAct/BioGRID) [PMID 30021884]; POLR2A (BioGRID) [PMID 24837678, 35271311]; POLR2B (BioGRID) [PMID 35271311]; POLR2C (BioGRID) [PMID 35271311]; POLR2D (BioGRID) [PMID 35271311]; POLR2E (BioGRID) [PMID 35271311]; PPARGC1A (IntAct/BioGRID) [PMID 30021884]; PPHLN1 (BioGRID) [PMID 35271311]; PPM1D (BioGRID) [PMID 35271311]; PPM1G (BioGRID) [PMID 35271311]; PPP1R10 (BioGRID) [PMID 35271311]; PRAME (BioGRID) [PMID 23460923].
H2BC21 interacts with PRDM2 (BioGRID) [PMID 35271311]; PRKAB2 (IntAct) [PMID 24625528]; PRKCB (IntAct/BioGRID) [PMID 31980649]; PRKDC (BioGRID) [PMID 35271311]; PRKN (BioGRID) [PMID 32929329]; PRMT6 (BioGRID) [PMID 23349634]; PRPF8 (IntAct/BioGRID) [PMID 30021884, 35271311]; PRR12 (IntAct/BioGRID) [PMID 30021884]; PRRC2A (IntAct/BioGRID) [PMID 30021884]; PSIP1 (BioGRID) [PMID 35271311]; PSMA5 (BioGRID) [PMID 35271311]; PSMD14 (BioGRID) [PMID 30745168]; PTMA (HPRD) [PMID 11310559]; PTPRM (IntAct/BioGRID) [PMID 30021884]; PWWP2A (IntAct/BioGRID) [PMID 30021884, 35271311]; PYCR2 (BioGRID) [PMID 35271311]; QSER1 (BioGRID) [PMID 35271311]; RACGAP1 (BioGRID) [PMID 35271311]; RAD50 (BioGRID) [PMID 35271311]; RAG1 (BioGRID) [PMID 20122409]; RAI1 (BioGRID) [PMID 35271311]; RANGAP1 (HPRD) [PMID 17000644]; RARA (BioGRID) [PMID 16107701, 26496610]; RBBP4 (BioGRID) [PMID 35271311]; RBBP5 (BioGRID) [PMID 35271311].
H2BC21 interacts with RBBP7 (BioGRID) [PMID 35271311]; RCC1 (BioGRID/HPRD) [PMID 11375490, 20347844, 35271311]; RCOR1 (BioGRID) [PMID 35271311]; RECQL (BioGRID) [PMID 35271311]; REST (IntAct/BioGRID) [PMID 30021884]; RFC1 (BioGRID) [PMID 35271311]; RFC2 (BioGRID) [PMID 35271311]; RFC4 (BioGRID) [PMID 35271311]; RFC5 (BioGRID) [PMID 35271311]; RGS6 (IntAct/BioGRID) [PMID 30021884]; RIF1 (BioGRID) [PMID 35271311]; RIN3 (BioGRID) [PMID 32552912]; RIOK1 (BioGRID) [PMID 21081503]; RLF (BioGRID) [PMID 35271311]; RNF168 (BioGRID) [PMID 21041483, 24518117]; RNF169 (BioGRID) [PMID 22742833]; RNF2 (BioGRID) [PMID 35271311]; RNF20 (BioGRID) [PMID 16307923, 21443952, 24837678]; RNF40 (BioGRID) [PMID 16307923, 24837678, 29507117]; RNF8 (BioGRID) [PMID 22980979]; ROCK2 (IntAct/BioGRID) [PMID 30021884]; RPL19 (IntAct/BioGRID) [PMID 30021884]; RPRD1B (BioGRID) [PMID 35271311]; RPRD2 (BioGRID) [PMID 35271311]; RPS27A (DIP/BioGRID) [PMID 21706008, 30021884, 35271311].
H2BC21 interacts with RPS6KA3 (IntAct/BioGRID) [PMID 31980649]; RPS6KA5 (BioGRID) [PMID 15010469]; RREB1 (BioGRID) [PMID 35271311]; RSF1 (BioGRID) [PMID 35271311]; RSRC1 (BioGRID) [PMID 35271311]; RTF1 (IntAct/BioGRID) [PMID 30021884]; RUVBL1 (BioGRID) [PMID 35271311]; RUVBL2 (BioGRID) [PMID 35271311]; SAFB2 (BioGRID) [PMID 35271311]; SAGE1 (BioGRID) [PMID 35271311]; SAMD1 (BioGRID) [PMID 35271311]; SAP30 (BioGRID/HPRD) [PMID 9651585, 19015240]; SART3 (BioGRID) [PMID 24526689]; SASH3 (IntAct/BioGRID) [PMID 30021884]; SCAF11 (BioGRID) [PMID 35271311]; SCAF4 (BioGRID) [PMID 35271311]; SCML2 (BioGRID) [PMID 35271311]; SCOC (BioGRID) [PMID 35271311]; SENP7 (BioGRID) [PMID 35271311]; SEPTIN1 (IntAct/BioGRID) [PMID 30021884]; SFRP4 (IntAct/BioGRID) [PMID 30021884]; SGF29 (IntAct/BioGRID) [PMID 30021884]; SGO2 (IntAct/BioGRID) [PMID 30021884]; SHPRH (BioGRID) [PMID 35271311]; SIK1 (BioGRID) [PMID 27592030].
H2BC21 interacts with SINHCAF (BioGRID) [PMID 22865885, 35271311]; SIRT7 (BioGRID) [PMID 16618798]; SLU7 (IntAct/BioGRID) [PMID 30021884]; SMARCA1 (BioGRID) [PMID 35271311]; SMARCA4 (BioGRID) [PMID 17274598, 35271311]; SMARCA5 (BioGRID) [PMID 35271311]; SMARCAL1 (BioGRID) [PMID 35271311]; SMARCB1 (BioGRID) [PMID 35271311]; SMARCC1 (BioGRID) [PMID 35271311]; SMARCC2 (BioGRID) [PMID 35271311]; SMARCD1 (BioGRID) [PMID 35271311]; SMARCD2 (BioGRID) [PMID 35271311]; SMARCE1 (BioGRID) [PMID 35271311]; SMC1B (IntAct/BioGRID) [PMID 30021884]; SMC2 (BioGRID) [PMID 21633354, 35271311]; SMCHD1 (BioGRID) [PMID 35271311]; SMG5 (IntAct/BioGRID) [PMID 30021884]; SMU1 (BioGRID) [PMID 29507117]; SMURF1 (BioGRID) [PMID 23184937]; SPANXN2 (BioGRID) [PMID 32296183]; SPIN1 (BioGRID) [PMID 35271311]; SPON2 (IntAct/BioGRID) [PMID 30021884]; SRBD1 (BioGRID) [PMID 35271311]; SRCAP (BioGRID) [PMID 35271311]; SRRM2 (BioGRID) [PMID 35271311].
H2BC21 interacts with SSB (IntAct/BioGRID) [PMID 30021884]; SSRP1 (IntAct/BioGRID) [PMID 21969370, 30021884, 35271311]; STING1 (BioGRID) [PMID 27764250]; STK38 (BioGRID) [PMID 26527279]; STK4 (BioGRID) [PMID 12757711, 21572393]; STOM (HPRD) [PMID 17000644]; SUB1 (BioGRID) [PMID 35271311]; SUMO1 (IntAct/HPRD) [PMID 17000644]; SUMO2 (HPRD) [PMID 17000644]; SUMO3 (IntAct) [PMID 17000644]; SUPT16H (BioGRID) [PMID 35271311]; SUPT5H (BioGRID) [PMID 35271311]; SUPT6H (BioGRID) [PMID 35271311]; SUZ12 (BioGRID) [PMID 35271311]; SVIL (IntAct/BioGRID) [PMID 30021884]; TAF1 (BIND) [PMID 12808131]; TAF15 (BioGRID) [PMID 35271311]; TAF1A (BioGRID) [PMID 15136563]; TAF1B (BioGRID) [PMID 15136563, 17179179]; TBC1D4 (IntAct/BioGRID) [PMID 30021884]; TBL1X (BIND/BioGRID/HPRD) [PMID 12628926, 15601853]; TBL1XR1 (BIND/BioGRID/HPRD) [PMID 12628926, 15601853]; TCF20 (BioGRID) [PMID 22081970, 35271311]; TENM1 (IntAct/BioGRID) [PMID 30021884]; TERF2 (BioGRID) [PMID 35271311].
H2BC21 interacts with TET1 (BioGRID) [PMID 35271311]; TFAP2A (BioGRID) [PMID 35271311]; TGM2 (HPRD) [PMID 9973324]; TICRR (BioGRID) [PMID 35271311]; TIMM17A (HPRD) [PMID 17000644]; TLN1 (IntAct/BioGRID) [PMID 30021884]; TMA7 (IntAct/BioGRID) [PMID 30021884]; TMC1 (IntAct/BioGRID) [PMID 30021884]; TMEM135 (IntAct/BioGRID) [PMID 30021884]; TMEM192 (BioGRID) [PMID 33545068]; TMEM196 (IntAct/BioGRID) [PMID 30021884]; TNPO1 (HPRD) [PMID 11824786]; TOGARAM1 (IntAct/BioGRID) [PMID 30021884]; TOP1 (IntAct/BioGRID) [PMID 30021884]; TOP1MT (BioGRID) [PMID 35271311]; TOP2A (BioGRID) [PMID 35271311]; TOP2B (BioGRID) [PMID 35271311]; TOP3A (BioGRID) [PMID 35271311]; TOX4 (BioGRID) [PMID 35271311]; TP53 (BioGRID) [PMID 35271311]; TPD52L3 (IntAct/BioGRID) [PMID 30021884]; TPM3 (IntAct/BioGRID) [PMID 30021884]; TPPP3 (IntAct/BioGRID) [PMID 30021884]; TPX2 (BioGRID) [PMID 35271311]; TRAF6 (BioGRID) [PMID 28024152].
H2BC21 interacts with TRIM24 (BioGRID) [PMID 35271311]; TRIM67 (BioGRID) [PMID 36215168]; TRIP12 (BioGRID) [PMID 35271311]; TSPY1 (BioGRID) [PMID 16996029]; TTF1 (IntAct/BioGRID) [PMID 30021884]; TTN (IntAct/BioGRID) [PMID 30021884]; UBA52 (IntAct/DIP/BioGRID) [PMID 21706008, 30021884]; UBB (DIP/BioGRID) [PMID 21706008, 30021884]; UBC (IntAct/DIP/BioGRID) [PMID 21706008, 24526689, 30021884]; UBE2A (BioGRID) [PMID 22592529, 28031328]; UBQLN1 (BioGRID) [PMID 35271311]; UBQLN4 (BioGRID) [PMID 35271311]; UFL1 (IntAct/BioGRID) [PMID 30021884]; UHRF1 (BioGRID) [PMID 35271311]; UIMC1 (BioGRID) [PMID 19015238]; USF3 (IntAct/BioGRID) [PMID 30021884]; USP12 (BioGRID) [PMID 21183687]; USP15 (BioGRID) [PMID 24526689]; USP22 (BioGRID) [PMID 21746879]; USP42 (BioGRID) [PMID 25336640]; USP46 (BioGRID) [PMID 21183687]; USP49 (BioGRID) [PMID 23824326]; USP7 (BioGRID) [PMID 25605328, 35271311]; USP8 (BioGRID) [PMID 26507658]; VIRMA (BioGRID) [PMID 29507755].
H2BC21 interacts with VPS26C (IntAct/BioGRID) [PMID 30021884]; VPS72 (BioGRID) [PMID 35271311]; VRK1 (BioGRID) [PMID 17938195, 28927264]; VRK3 (BioGRID) [PMID 28927264]; VWA5B1 (IntAct/BioGRID) [PMID 30021884]; WDR48 (BioGRID) [PMID 35271311]; WDR5 (BioGRID) [PMID 35271311]; WDR76 (BioGRID) [PMID 35271311]; WDR82 (BioGRID) [PMID 35271311]; WDTC1 (BioGRID) [PMID 27113764]; WEE1 (IntAct/DIP) [PMID 22885324]; WIZ (BioGRID) [PMID 35271311]; WWP2 (BioGRID) [PMID 25071155, 31048545]; XPC (BioGRID) [PMID 35271311]; XRCC1 (BioGRID) [PMID 35271311]; XRCC5 (BioGRID) [PMID 35271311]; XRCC6 (BioGRID) [PMID 35271311]; YEATS2 (BioGRID) [PMID 35271311]; YEATS4 (IntAct/BioGRID) [PMID 30021884]; ZC3H18 (IntAct/BioGRID) [PMID 29298432]; ZC3H4 (IntAct/BioGRID) [PMID 30021884]; ZCCHC10 (IntAct/BioGRID) [PMID 30021884]; ZMYM2 (BioGRID) [PMID 35271311]; ZMYM3 (IntAct/BioGRID) [PMID 30021884, 35271311]; ZMYM4 (BioGRID) [PMID 35271311].
H2BC21 interacts with ZMYND8 (BioGRID) [PMID 35271311]; ZNF22 (BioGRID) [PMID 35271311]; ZNF280C (BioGRID) [PMID 35271311]; ZNF280D (BioGRID) [PMID 35271311]; ZNF292 (BioGRID) [PMID 35271311]; ZNF512 (BioGRID) [PMID 35271311]; ZNF518B (BioGRID) [PMID 35271311]; ZNF611 (IntAct/BioGRID) [PMID 30021884]; ZNF638 (BioGRID) [PMID 35271311]; ZNF644 (BioGRID) [PMID 35271311]; ZNF687 (BioGRID) [PMID 35271311]; ZNF695 (IntAct/BioGRID) [PMID 30021884]; ZSCAN29 (IntAct/BioGRID) [PMID 30021884]; ZSWIM7 (BioGRID) [PMID 21965664]; ZWILCH (BioGRID) [PMID 35271311]; ZZZ3 (BioGRID) [PMID 35271311].
H2BC21 is in a complex with DNTT (CORUM) [PMID 12786946]; DNTTIP2 (CORUM) [PMID 12786946]; H2AC20 (CORUM) [PMID 12786946]; H3C1 (CORUM) [PMID 12786946]; H3C10 (CORUM) [PMID 12786946]; H3C11 (CORUM) [PMID 12786946]; H3C12 (CORUM) [PMID 12786946]; H3C2 (CORUM) [PMID 12786946]; H3C3 (CORUM) [PMID 12786946]; H3C4 (CORUM) [PMID 12786946]; H3C6 (CORUM) [PMID 12786946]; H3C7 (CORUM) [PMID 12786946]; H3C8 (CORUM) [PMID 12786946]; H4C1 (CORUM) [PMID 12786946]; H4C11 (CORUM) [PMID 12786946]; H4C12 (CORUM) [PMID 12786946]; H4C13 (CORUM) [PMID 12786946]; H4C14 (CORUM) [PMID 12786946]; H4C15 (CORUM) [PMID 12786946]; H4C16 (CORUM) [PMID 12786946]; H4C2 (CORUM) [PMID 12786946]; H4C3 (CORUM) [PMID 12786946]; H4C4 (CORUM) [PMID 12786946]; H4C5 (CORUM) [PMID 12786946]; H4C6 (CORUM) [PMID 12786946].
H2BC21 is in a complex with H4C8 (CORUM) [PMID 12786946]; H4C9 (CORUM) [PMID 12786946]; PCNA (CORUM) [PMID 12786946].